CRK
Homo sapiens, Harmonizome dataset Hub Proteins Protein-Protein Interactions

v-crk avian sarcoma virus CT10 oncogene homolog. This gene encodes a member of an adapter protein family that binds to several tyrosine-phosphorylated proteins. The product of this gene has several SH2 and SH3 domains (src-homology domains) and is involved in several signaling pathways, recruiting cytoplasmic proteins in the vicinity of tyrosine kinase through SH2-phosphotyrosine interaction. The N-terminal SH2 domain of this protein functions as a positive regulator of transformation whereas the C-terminal SH3 domain functions as a negative regulator of transformation. Two alternative transcripts encoding different isoforms with distinct biological activity have been described. [provided by RefSeq, Jul 2008] (NCBI Entrez Gene Database, 1398)

Link: http://www.ncbi.nlm.nih.gov/gene/1398
Set type: hub protein
Association: protein-hub protein associations from aggregated protein-protein interaction data
Measurement: association by data aggregation

Genes (209):
PRKACA, WASF1, SOS1, STK39, NR5A1, ARHGAP17, PNMA2, SOCS1, SNX7, CAST, WEE1, ABAT, CNTFR, ERBB4, PCDHA8, AP2M1, ASAP1, SHB, FASLG, MAP2K4, AGO1, PTPN11, MEPE, SRCIN1, GRIN2D,
CRKL, FCGR2C, CD93, PDIA2, PALM2AKAP2, RAG1, TYK2, EPHB6, PCDHA2, GAB1, DOK4, MAPK10, AP2A1, EXTL3, FLT1, ARHGEF11, OPTC, AIRE, MAPK8, FLNC, ASAP3, BCR, PIK3R1, PCDHA3, KIF22,
DTX1, PAX7, DLGAP1, NFASC, SNX3, SP1, ZAP70, TGOLN2, LIG3, NCK1, RAPGEF1, PLSCR1, APOL5, RIN3, MAPK9, IRS4, CASS4, RET, PRICKLE3, SPEN, F2RL2, GCFC2, PCDHA6, SUV39H2, ABL2,
PDGFRB, KCNIP3, PCDHA11, EPHB3, ERBB2, KHDRBS1, TAL1, PTPN1, EFS, MICAL1, AGPAT4, TNS1, MAP4K1, SH3KBP1, DPPA4, FANCA, TRIM39, PTK2B, AGO2, DLGAP4, REPS1, NTRK1, DOCK3, ATXN1, RGS7,
AVIL, HNRNPR, SHANK3, RPP38, FLNB, STAT5B, IGF1R, PCDHA12, CD34, PCDHA1, INSR, CDH11, CBLB, NEDD9, SYK, VAV1, NXPH3, GRB2, GHR, PCDHA5, DNM2, FCGR1A, BUB1, THOC2, UBASH3A,
ELMO1, FYN, DDX41, CNTNAP1, SRC, PIK3R2, XPO1, PHACTR2, KIT, PSMC6, EDC4, GABBR1, PCDHA9, PTK2, WASL, INPPL1, FRS2, SMAD3, AKAP6, SH3BP1, BRD4, TTBK2, ID4, ABL1, PCDHA7,
DUSP15, FLNA, BICRA, PRX, DLX4, CBL, SOS2, ASAP2, IRS2, DDX6, EPHB2, SHC1, KMT2B, SNX17, DAB1, UBASH3B, KDR, MAP4K5, DLGAP3, PEAK1, STAT5A, PXN, IRS1, DOCK1, PPFIBP2,
ERBB3, CSMD2, EPB41L3, PIK3R3, CBLC, SHANK2, SYN1, DLGAP2, FCGR2B, OGN, FGFR1, FASTK, EPS15, CHN1, RRAS, MYO18B, GRIP2, ARHGAP32, BCAR1, PDGFRA, RHOQ, BMX, PCDHA10, TPX2, GP9,
TP53BP2, AFF2, HEXA, EPHA3, CELSR2, DKKL1, ISG20L2, RGS20, EGFR
